Organism: Homo sapiens
Source: Harmonizome dataset HMDB Metabolites of Enzymes
Set type: metabolite
Association: protein-metabolite associations by manual literature curation
Measurement: association by literature curation

Genes (34):
- CES1 (carboxylesterase 1)
- LIPG (lipase G, endothelial type)
- PLB1 (phospholipase B1)
- SLC27A1 (solute carrier family 27 member 1)
- PNLIPRP1 (pancreatic lipase related protein 1)
- APOE (apolipoprotein E)
- CPT1B (carnitine palmitoyltransferase 1B)
- LPL (lipoprotein lipase)
- APOA1 (apolipoprotein A1)
- APOA5 (apolipoprotein A5)
- MOGAT2 (monoacylglycerol O-acyltransferase 2)
- MOGAT1 (monoacylglycerol O-acyltransferase 1)
- APOC3 (apolipoprotein C3)
- CPT1A (carnitine palmitoyltransferase 1A)
- CPT2 (carnitine palmitoyltransferase 2)
- PNLIPRP2 (pancreatic lipase related protein 2 (gene/pseudogene))
- CEL (carboxyl ester lipase)
- APOA4 (apolipoprotein A4)
- LIPE (lipase E, hormone sensitive type)
- PNLIP (pancreatic lipase)
- PNPLA4 (patatin like domain 4, phospholipase and triacylglycerol lipase)
- MOGAT3 (monoacylglycerol O-acyltransferase 3)
- MGLL (monoglyceride lipase)
- APOB (apolipoprotein B)
- LIPA (lipase A, lysosomal acid type)
- PNPLA3 (patatin like domain 3, 1-acylglycerol-3-phosphate O-acyltransferase)
- LIPC (lipase C, hepatic type)
- P4HB (prolyl 4-hydroxylase subunit beta)
- LIPF (lipase F, gastric type)
- CETP (cholesteryl ester transfer protein)
- CD36 (CD36 molecule (CD36 blood group))
- DGAT2 (diacylglycerol O-acyltransferase 2)
- MTTP (microsomal triglyceride transfer protein)
- DGAT1 (diacylglycerol O-acyltransferase 1)

Set: TG(20:4(8Z,11Z,14Z,17Z)/18:1(11Z)/22:6(4Z,7Z,10Z,13Z,16Z,19Z))
Link: http://www.hmdb.ca/metabolites/HMDB55584
